# NOCODAZOLE

Organism: Homo sapiens
Source: DGIdb

Targets (24):
- TUBA1B (tubulin alpha 1b): DTC
- GMNN (geminin DNA replication inhibitor): DTC
- TUBB2A (tubulin beta 2A class IIa): DTC
- TUBB4A (tubulin beta 4A class IVa): DTC
- TUBB4B (tubulin beta 4B class IVb): DTC
- TUBB2B (tubulin beta 2B class IIb): DTC
- HSPB1 (heat shock protein family B (small) member 1): DTC
- TUBB3 (tubulin beta 3 class III): DTC
- TUBA3D (tubulin alpha 3d): DTC
- CREBBP (CREB binding lysine acetyltransferase): DTC
- TUBB (tubulin beta class I): DTC
- CYP1A2 (cytochrome P450 family 1 subfamily A member 2): DTC
- TUBA3C (tubulin alpha 3c): DTC
- TUBB1 (tubulin beta 1 class VI): DTC
- TUBA1C (tubulin alpha 1c): DTC
- TUBB6 (tubulin beta 6 class V): DTC
- TUBA3E (tubulin alpha 3e): DTC
- TUBA4A (tubulin alpha 4a): DTC
- ATAD5 (ATPase family AAA domain containing 5): DTC
- NFE2L2 (NFE2 like bZIP transcription factor 2): DTC
- NR0B1 (nuclear receptor subfamily 0 group B member 1): DTC
- TUBA1A (tubulin alpha 1a): DTC
- TUBB8 (tubulin beta 8 class VIII): DTC
- AR (androgen receptor): DTC
